SLC1A5
Homo sapiens, miEAA, NPInter mature

microRNAs (40):
- hsa-miR-589-3p
- hsa-miR-331-3p
- hsa-miR-1226-3p
- hsa-miR-16-1-3p
- hsa-miR-922
- hsa-miR-148b-3p
- hsa-miR-581
- hsa-miR-125a-3p
- hsa-miR-361-3p
- hsa-miR-761
- hsa-miR-3191-3p
- hsa-miR-518c-3p
- hsa-miR-4319
- hsa-miR-638
- hsa-miR-125b-1-3p
- hsa-miR-135a-3p
- hsa-miR-214-3p
- hsa-miR-940
- hsa-miR-3192-5p
- hsa-miR-571
- hsa-miR-122-3p
- hsa-miR-3118
- hsa-miR-4308
- hsa-miR-603
- hsa-miR-92a-2-5p
- hsa-miR-324-3p
- hsa-miR-514a-3p
- hsa-miR-2355-5p
- hsa-miR-4259
- hsa-miR-542-3p
- hsa-miR-4260
- hsa-miR-4292
- hsa-miR-590-3p
- hsa-miR-302f
- hsa-miR-15b-5p
- hsa-miR-545-3p
- hsa-miR-516b-3p
- hsa-miR-514b-3p
- hsa-miR-148a-3p
- hsa-miR-137-3p
